Organism: Homo sapiens
Source: LncTarD

Positively regulated targets (8):
- ROCK1 (Rho associated coiled-coil containing protein kinase 1): Acute myeloid leukemia, ceRNA(miR-340-5p), apoptosis process(-);cell growth(+); PMID 31306637
- IL22 (interleukin 22): Colon cancer, ceRNA(miR-340-5p), cell proliferation(+);cell invasion(+);cell migration(+);apoptosis process(-);ERK signaling pathway(+); PMID 31900207
- EGLN2 (egl-9 family hypoxia inducible factor 2): Breast cancer, ceRNA(miR-497-5p), cell proliferation(+);cell migration(+);cell invasion(+); PMID 32558530
- YAP1 (Yes1 associated transcriptional regulator): Gastric cancer, ceRNA(miR-497-5p), cell growth(+);Hippo/YAP1 signaling pathway(+); PMID 30297104
- ITPR1 (inositol 1,4,5-trisphosphate receptor type 1): Osteosarcoma, ceRNA(miR-16-5p), cell proliferation(+);cell migration(+);cell invasion(+); PMID 34621314
- CLDN8 (claudin 8): Colon cancer, ceRNA(miR-340-5p), cell proliferation(+);cell invasion(+);cell migration(+);apoptosis process(-);ERK signaling pathway(+); PMID 31900207
- HIF1A (hypoxia inducible factor 1 subunit alpha): Ovarian cancer, ceRNA(miR-375), cell proliferation(+);glycolysis(+); PMID 32476381
- EZH2 (enhancer of zeste 2 polycomb repressive complex 2 subunit): Oral squamous cell carcinoma, ceRNA(miR-144-3p), cell proliferation(+);cell invasion(+);cell migration(+);epithelial to mesenchymal transition(+); PMID 34164962

Negatively regulated targets (6):
- miR-15b-5p: Osteoarthritis, cancer progression(+); PMID 32037689
- miR-340-5p: Acute myeloid leukemia, sponge, apoptosis process(-);cell growth(+); PMID 31306637
- MIR34A (microRNA 34a): Prostate cancer, sponge, cell proliferation(+);cell migration(+);apoptosis process(-); PMID 31114993
- WNT0A: Hepatocellular carcinoma, ceRNA(miR-15a), cell proliferation(+);cell cycle(+);cell invasion(+);apoptosis process(-); PMID 31785055
- WNT1A: Hepatocellular carcinoma, ceRNA(miR-16), cell proliferation(+);cell cycle(+);cell invasion(+);apoptosis process(-); PMID 31785055
- WNT2A: Hepatocellular carcinoma, ceRNA(miR-107), cell proliferation(+);cell cycle(+);cell invasion(+);apoptosis process(-); PMID 31785055

Targets, other relation (1):
- LIN28A (lin-28 RNA binding posttranscriptional regulator A): Lung cancer, interact with mRNA, cell metastasis(+);cell stemness(+); PMID 30256974

Regulator (lncRNA or gene): LINC00662 (long independently transcribed non-coding RNA 662)
